Organism: Caenorhabditis elegans
Source: Gene Ontology annotations
Aspect: cellular component
Evidence codes: ISS sequence or structural similarity

Genes annotated directly (1):
- tbb-2: part of, ISS PMID:12937270

GO term: tubulin complex
A heterodimer of tubulins alpha and beta that constitutes the protomer for microtubule assembly.
Identifier: GO:0045298
Parent terms: is a protein-containing complex; part of cytoskeleton
